GO term: magnesium ion transmembrane transporter activity
Species: Pseudomonas aeruginosa PAO1
Database: Gene Ontology annotations
Description: Enables the transfer of magnesium (Mg) ions from one side of a membrane to the other.
Identifier: GO:0015095
Parent terms: is a metal ion transmembrane transporter activity
Child terms with annotated genes: P-type magnesium transporter activity (1)
Aspect: molecular function
Evidence codes: IBA biological aspect of ancestor; IEA electronic annotation

Genes annotated directly (4):
- mgtE (Mg transporter MgtE): enables, IEA
- PA1873 (hypothetical protein): enables, IBA
- corA (magnesium/cobalt transporter): enables, IBA
- PA3233 (hypothetical protein): enables, IEA

Further genes annotated to more specific terms (1):
- mgtA (Mg(2+) transport ATPase)
